# PMC2992967__F2

Organism: Homo sapiens
Source: Harmonizome dataset PFOCR Pathway Figure Associations 2023
Set type: pathway

Sonic hedgehog (SHH) pathway (Pathway Figure Optical Character Recognition, )

Genes (13):
- BAMBI (BMP and activin membrane bound inhibitor)
- GLI1 (GLI family zinc finger 1)
- GLI2 (GLI family zinc finger 2)
- GLI3 (GLI family zinc finger 3)
- HES1 (hes family bHLH transcription factor 1)
- IGFBP2 (insulin like growth factor binding protein 2)
- MYC (MYC proto-oncogene, bHLH transcription factor)
- PTCH1 (patched 1)
- SFRP1 (secreted frizzled related protein 1)
- SFRP2 (secreted frizzled related protein 2)
- SHH (sonic hedgehog signaling molecule)
- SMO (smoothened, frizzled class receptor)
- SUFU (SUFU negative regulator of hedgehog signaling)

Study: PMC2992967
Link: https://pfocr.wikipathways.org/figures/PMC2992967__F2.html
